# ZNF581 (zinc finger protein 581)

Organism: Homo sapiens
Source: ChEA3 tissue library, breast
Content: genes co-expressed with the factor in samples of this tissue

Co-expressed genes (300):
SDHAF1, RPL18, NOB1, RPL32P29, MPG, ZNF593, AIP, MRPL41, NUDT18, RPL13A, JOSD2, HIGD2A, RPL29, ZNF524, REEP4, NT5C, MZT2B, MRPL10, TMEM208, TMEM147, SNRPD2, MRPL23, MYPOP, ISOC2, TMEM203,
NDUFB11, FAM174C, RP11-408P14.1, AC012314.1, AC012314.2, AC012314.3, AC012314.4, AC012314.5, AC012314.6, IGBP1, RPS21, MRPS2, OVCA2, RPL18A, UBE2M, IMPDH2, PAFAH1B3, ADISSP, CHCHD6, SLX9, MRPS34, POLR1D, RPS19, EDF1, NFKBIL1,
ATP5ME, YDJC, NDUFA13, MYDGF, RPS9, NDUFB7, BAX, DGCR6L, UBAC1, RPS2, FBXL15, HDHD5, ST6GALNAC4, NTHL1, TEN1, DEXI, MRPL54, ECSIT, NME2, SNRPA, SURF1, EIF3K, MYG1, RPL35, NDUFAF8,
HSPBP1, SURF2, TSR3, BOD1, RPL10A, MRPL28, MRPL12, PAM16, COPE, DNPH1, RPL12, ARL6IP4, NHP2, EIPR1, CUEDC2, PHPT1, TMEM160, TMEM256, ZDHHC12, SLC25A38, RPS2P5, EEF1A2, BRMS1, RPL4, AURKAIP1,
UQCC4, BOLA2B, FLYWCH2, RPS16, TRAPPC6A, TMEM205, DHPS, RPS17, SLC25A1, BCAT2, HAUS4, AEN, NPM3, ZNF784, TMEM187, SSNA1, YIF1A, SNAPC2, STUB1, OXLD1, EEF1B2, METTL26, GTF3C5, DPM3, PHB2,
ATP5F1D, FBXW9, ASPHD1, SDF2L1, EEF1D, RPL11, MRPL55, MRPL43, NAT14, AP1S1, MTLN, UXT, BORCS8-MEF2B, ATP5MC2, RPS12, RPS27AP1, RPL13, LRRC73, NDUFB10, LSM10, TMEM265, RPL7A, EMD, MRPS26, FDXR,
RPL36, ZNF787, TPRA1, DDT, CCDC124, RPS10, ARF5, PUSL1, ECHS1, C19orf53, TMEM191B, RP11-710M11.1, LAMTOR4, S100A13, BOLA1, ENDOG, ALKBH2, BNIP1, AAMP, POLR2I, EXOSC5, SPR, CCDC51, ETV2, PRR7,
WDR25, AKT1S1, MAP2K2, REXO4, MTFP1, MYL6B, ERI3, LAMTOR2, PRDX5, YBEY, GFER, RPS5, BCL2L12, BUD31, RPS29, MRPL53, COX4I1, DDX28, TUFM, PSMG3, RPL39, RHOD, TMEM102, SMPD2, CDC34,
EMC6, COX5A, RAC3, PEX14, ZNF511, DDX49, RACK1, RPS18, HCFC1R1, TRAF2, RNF5, FIS1, CDK7, CDK5, COMTD1, AHCY, C6orf136, POP7, RPL28, PPP1CA, CHCHD10, NAA10, MAD2L2, TMEM52, NICOL1,
FAM89B, ANTKMT, FAM174A, RPL10, NOSIP, TSC22D4, NAA80, PYM1, CMC4, PES1, CTU2, SEC61B, RPS13, BTF3, TMEM191A, PSMD4, RHOC, RAB3A, NUDT8, SAC3D1, PSMB5, RPS25, BBC3, CHLSN, TKT,
ORAI3, TOP1MT, RPL27, UBL7, QARS, STK16, SPATC1L, COX8A, STK32C, TARBP2, MRPS12, TMED1, FAU, SPSB2, AP2S1, EOLA2, AKR7A2, TMEM141, SMIM20, FUOM, SLC33A2, ZNHIT2, H2AC25, RPS8, RPS19P1,
AP003419.11, TRIP6, FKBPL, STYXL1, NAA38, DCTPP1, WDR83OS, MED10, RPL17, RPS7, PRPF31, ATG4D, PPP1R7, RFXANK, SMARCB1, MZT2A, AC002398.9, HINT2, MIF, BCKDHA, MRPL4, RPS3AP5, C1orf53, SCAND1, RPS23
